Ferric reductase, NAD binding
Homo sapiens, Harmonizome dataset InterPro Predicted Protein Domain Annotations

Link: https://www.ebi.ac.uk/interpro/entry/IPR013121
Set type: protein domain
Association: protein-protein domain associations by sequence similarity to domain signatures
Measurement: association by computational motif search

Genes (7):
- DUOX1 (dual oxidase 1)
- DUOX2 (dual oxidase 2)
- CYBB (cytochrome b-245 beta chain)
- NOX3 (NADPH oxidase 3)
- NOX1 (NADPH oxidase 1)
- NOX4 (NADPH oxidase 4)
- NOX5 (NADPH oxidase 5)
